Organism: Homo sapiens
Source: Harmonizome dataset KEA Substrates of Kinases
Set type: kinase
Association: substrate-kinase associations from low-throughput or high-throughput phosphoproteomics data
Measurement: association by data aggregation

Genes (2):
PTEN, TEP1

Set: MAGI2
membrane associated guanylate kinase, WW and PDZ domain containing 2. The protein encoded by this gene interacts with atrophin-1. Atrophin-1 contains a polyglutamine repeat, expansion of which is responsible for dentatorubral and pallidoluysian atrophy. This encoded protein is characterized by two WW domains, a guanylate kinase-like domain, and multiple PDZ domains. It has structural similarity to the membrane-associated guanylate kinase homologue (MAGUK) family. [provided by RefSeq, Jul 2008] (NCBI Entrez Gene Database, 9863)
Link: http://www.ncbi.nlm.nih.gov/gene/9863
